# methionyl glutamyl tRNA synthetase complex

Organism: Candida albicans SC5314
Source: Gene Ontology annotations
Aspect: cellular component
Evidence codes: IBA biological aspect of ancestor

A complex consisting of methionyl- and glutamyl-tRNA synthetases. The tRNA synthetases present in the complex bind to their cognate tRNAs more efficiently than they do as monomers.

Genes annotated directly (2):
- GUS1 (glutamate--tRNA ligase): part of, IBA
- ARC1 (Arc1p): part of, IBA

Identifier: GO:0017102
Parent terms: is a protein-containing complex; part of cytoplasm
